Organism: Rattus norvegicus
Source: miEAA, GO Annotations indirect mature

microRNAs (36):
rno-let-7d-3p, rno-miR-1-3p, rno-miR-101a-3p, rno-miR-103-3p, rno-miR-107-3p, rno-miR-124-3p, rno-miR-132-3p, rno-miR-133a-3p, rno-miR-133b-3p, rno-miR-135a-5p, rno-miR-141-3p, rno-miR-146a-5p, rno-miR-146b-5p, rno-miR-17-5p, rno-miR-181a-5p, rno-miR-182, rno-miR-19b-3p, rno-miR-208b-3p, rno-miR-21-5p, rno-miR-212-3p, rno-miR-27a-3p, rno-miR-27a-5p, rno-miR-27b-3p, rno-miR-290, rno-miR-29a-3p,
rno-miR-30a-5p, rno-miR-30b-5p, rno-miR-30c-5p, rno-miR-31a-5p, rno-miR-34a-5p, rno-miR-503-5p, rno-miR-7a-5p, rno-miR-7b, rno-miR-93-5p, rno-miR-98-5p, rno-miR-9a-5p

microRNA set: transcription cis-regulatory region binding (GO:0000976)
